lysophospholipase activity
Homo sapiens, Harmonizome dataset GO Molecular Function Annotations 2025

Catalysis of the reaction: 2-lysophosphatidylcholine + H2O = glycerophosphocholine + a carboxylate. (Gene Ontology, GO_0004622)

Link: http://amigo.geneontology.org/amigo/term/GO:0004622
Set type: molecular function
Association: gene-molecular function associations from curated gene annotations
Measurement: association by literature curation

Genes (22):
ABHD12, ABHD12B, ABHD16A, ABHD4, ASPG, CLCF1, ENPP2, GDE1, GDPD1, GDPD3, LGALS13, LYPLA1, LYPLA2, LYPLAL1, MGLL, PLA2G4A, PLA2G4B, PLA2G4C, PLA2G6, PLB1, PNPLA6, PNPLA7
